Organism: Homo sapiens
Source: ChEA3 tissue library, breast
Content: genes co-expressed with the factor in samples of this tissue

Co-expressed genes (300):
STAT4, DUSP2, MAF, ZNF600, TIGIT, CRTAM, CD69, PYHIN1, HCLS1, AKNA, MYO1G, POU3F1, TMEM154, HNRNPCP4, IKZF1, STIM2, IL7R, BTG1P1, ITGB7, SCML4, ACAP1, PTPRC, ZAP70, CD6, CREM,
ZC3H12D, CIMIP2A, P2RY10, MTCO2P33, TOB2, GZMA, MTND1P26, CAMK4, IKZF3, AC104389.32, KLHL18, THAP7, ITGA4, GS1-388B5.4, S1PR5, IL2RB, ICOS, CCR6, CLEC4M, LPAR2, KLRG1, RPL7AP65, MARK2P14, UBQLN4P1, DYNLT4,
RP11-793H13.10, CHRNA6, PRLHR, NPFF, APOBEC3G, IGHVII-31-1, RP11-12A20.7, EEF1GP7, FRMD1, RP4-635A23.3, GPR171, FMO8P, PIK3R5, SPATA3, CLEC2D, IGLV3-30, KRTAP23-1, OR6C3, HTR6, OR10G3, TMEM247, CTBP2P6, RP11-438F14.10, CTD-2509G16.1, TRAC,
SYT11, CD3E, RP11-876N24.1, OR13C6P, HNRNPA1P21, RPL7L1P3, RPS12P27, OR2W5, RP11-359P18.8, AC092568.1, RP11-368M16.5, RFKP1, CDHR1, MTCO2P24, DNAJC19P2, TMEM170A, TBC1D3P6, RPS2P28, CCR7, H2ACP1, GEMIN2P1, POU5F1P2, GS1-388B5.5, TRMT112P7, DUX4L12,
OR9G9, IPPKP1, ASCL5, AP000457.2, RP11-357G3.1, SPHKAP, RP4-657M3.2, DOCK2, RP11-64C12.9, EEF1DP8, AP000350.7, PCDHA9, TRAV8-1, RP11-85L21.5, RP11-31H15.2, STK17A, CSTP1, RP11-5P18.11, RP11-260A9.1, ZFYVE9P2, SLC47A1P1, ZNF831, ITGAL, RP11-314A15.2, SRIP1,
KLRB1, VGLL2, RP11-453D16.1, COX11P1, RP11-34H11.3, AHCYP4, IGHVII-30-1, IL2, RP11-261B23.1, SH2D2A, IFNG, OR1L8, RP5-1025A1.2, ABT1P1, OR7G1, CD96, DOCK8, RP11-332G1.1, RP1-31B8.1, CCR8, OR8J3, CCKAR, CEACAMP3, HAND1, OR1M4P,
RP11-468E2.6, RP11-218C23.1, RP11-73M18.11, RP11-44D5.1, EDRF1, SNX18P27, DRC2, AZIN2, PIAS1, RP11-693N9.2, BICD2, PDCD1, IL12RB1, RP11-379K17.2, TNP1, GPR174, SLC22A2, RP11-326L9.2, PAWRP1, CHCHD2P8, AC006499.3, SALL4P5, TPT1P10, UBA52P5, RP11-59K5.1,
CDK2AP2P2, H2AZP1, IL10RA, SAPCD2P2, KATNBL1P1, RP5-1119A7.11, OR5M12P, OR2G6, YJU2, BBIP1, IL6STP1, PHF5AP1, MAST4, CRIPTOP7, ZC3HAV1, RPL35AP19, IGLCOR22-2, RP11-467D10.2, FRMD4B, LRRC14, Z84721.4, ZNF490, SP140, CERKL, HCRTR1,
TRBVB, CAPNS1P1, OR2S1P, WI2-2334D6.1, PCDHA2, SMAD7, CD8A, ZNF836, FYN, MTCO1P51, RGPD1, ZNF430, PABPC1P9, RBM17P2, ANKRD54P1, GJD3, SIRPG, PCF11, LL0XNC01-116E7.1, PIGHP1, IGFL2, P2RY8, RESF1, PDX1, KLRK1,
RP11-812E19.5, BUB1B-PAK6, RP5-879K22.1, IFNWP2, TAGAP, RP11-123G9.1, GGN, PCDHA12, PP2D1, CHIAP2, DUX4, OR2G2, RP11-107K17.2, NLRP1, REG3A, RP11-286N22.8, CROCCP1, GFI1, ZNF735, MTND2P4, HNRNPA1P34, CCR9, RP11-677O4.4, TNFAIP8, SPMIP10,
SDK2, RP3-399J4.4, SPATA31D2P, TREHP1, RP11-136H13.2, GUCY2F, RELT, RP11-340I6.4, NARF, THEM7P, KLK1, RP11-467H10.1, RP11-74M13.6, PTPN7, SFT2D3, RPL17P44, HSPH1, SH2D1A, RP11-670N15.2, RSPO3, EMB, CH17-248H7.3, NIPA2P5, ARL6IP1P2, FAM78A,
BTG1, SPATA21, RP11-85D18.1, GNLY, NIFKP9, SLC7A5P2, PEX16, CIMAP2, MYH7, GZMM, CTD-2349P21.1, SPATA31G1, FASLG, POM121L14P, OR8B6P, THRAP3P1, IL21, CBLB, COX4I1P2, ITLN2, CDRT15P1, FAM182B, SETD2, GPR79P, PDSS1P1

Transcription factor: BCL11B (BCL11 transcription factor B)
